Organism: Xenopus laevis
Source: Alliance of Genome Resources disease annotations
Evidence codes: IEA electronic annotation

Associated genes (2):
- smn1.L (survival of motor neuron 1 L homeolog): implicated via orthology, IEA based on SMN1 (Hsa)
- smn1.S (survival of motor neuron 1 S homeolog): implicated via orthology, IEA based on SMN1 (Hsa)

Further genes annotated to more specific terms (1):
asah1.L

Disease: childhood spinal muscular atrophy
A spinal muscular atrophy that is associated with the survival of motor neuron protein in childhood and that has material basis in variation in the SMN gene.
Identifier: DOID:0060160
Synonyms: spinal muscular atrophies of childhood; spinal muscular atrophy 1; spinal muscular atrophy of childhood; survival motor neuron spinal muscular atrophy
Parent terms: is a spinal muscular atrophy; is a Nervous System Heredodegenerative Disorders
Child terms with annotated genes: intermediate spinal muscular atrophy (2); spinal muscular atrophy with progressive myoclonic epilepsy (1); juvenile spinal muscular atrophy (2); Werdnig-Hoffmann disease (2)
